GO term: bone remodeling
Species: Rattus norvegicus
Database: Gene Ontology annotations
Description: The continuous turnover of bone matrix and mineral that involves first, an increase in resorption (osteoclastic activity) and later, reactive bone formation (osteoblastic activity). The process of bone remodeling takes place in the adult skeleton at discrete foci. The process ensures the mechanical integrity of the skeleton throughout life and plays an important role in calcium homeostasis. An imbalance in the regulation of bone resorption and bone formation results in many of the metabolic bone diseases, such as osteoporosis.
Identifier: GO:0046849
Synonyms: bone remodelling
Parent terms: is a tissue remodeling
Child terms with annotated genes: ossification involved in bone remodeling (3); bone resorption (31)
Aspect: biological process
Evidence codes: IBA biological aspect of ancestor; IDA direct assay; IEA electronic annotation; IEP expression pattern; ISO sequence orthology; ISS sequence or structural similarity

Genes annotated directly (17):
- Ctnnb1 (catenin beta 1): involved in, IEP PMID:29224185
- Efna2 (ephrin A2): involved in, IBA; IEA; ISO
- Enpp1 (ectonucleotide pyrophosphatase/phosphodiesterase 1): acts upstream of or within, ISO | involved in, ISO
- Epha2 (Eph receptor A2): involved in, IEA; ISO
- Gja1 (gap junction protein, alpha 1): involved in, ISS; ISO
- Gsk3b (glycogen synthase kinase 3 beta): involved in, IDA PMID:29224185
- Htr1b (5-hydroxytryptamine receptor 1B): acts upstream of or within, ISO | involved in, IEA
- Il6 (interleukin 6): involved in, IEP PMID:16193234
- Lgr4 (leucine-rich repeat-containing G protein-coupled receptor 4): involved in, ISS; IEA; ISO
- Lrp5 (LDL receptor related protein 5): acts upstream of or within, ISO | involved in, IEA
- Lrp6 (LDL receptor related protein 6): acts upstream of or within, ISO | involved in, IEA
- Lypd8l1 (LY6/PLAUR domain containing 8 like 1): involved in, IEP PMID:9461570
- Notch2 (notch receptor 2): involved in, ISO
- P3h4 (prolyl 3-hydroxylase family member 4): involved in, ISS; IEA; ISO
- Ptprv (protein tyrosine phosphatase, receptor type, V): involved in, IEP PMID:7527035
- Spp2 (secreted phosphoprotein 2): involved in, IEA
- Traf6 (TNF receptor associated factor 6): involved in, ISO

Genes annotated directly: acts upstream of or within, ISO (10):
Mitf, Slc34a1, Herc1, Ltbp3, Dock5, Snx10, Ccdc154, Wnt16, Tph1, Rassf2

Further genes annotated to more specific terms (29):
Rab3d, Ctss, Src, Rac1, Rac2, Tnfsf11, Bbln, Cthrc1, Pth, Ihh, Hnf1a, Ptk2b, Pth1r, Tpp1, Adrb2, Il7, Ncdn, Gdf5, Gusb, Tns3, Nox4, Ptn, Ctsk, Rab7a, Gpr55,
Ext1, Prkaca, Acp5, Lrrk1
